Organism: Homo sapiens
Source: Harmonizome dataset Pathway Commons Protein-Protein Interactions
Set type: interacting protein
Association: protein-protein associations from low-throughput or high-throughput protein-protein interaction data
Measurement: association by data aggregation

Genes (561):
HNRNPU, SNRPD1, SNRPC, SNRPB, TIMM50, ME2, NME4, NDUFS2, MRPS18B, MRPL17, RPS2, RPS8, PABPC1, ATAD3B, FASTKD1, PMPCB, ERLIN2, MRPS5, H2BC13, KRT33B, MAP7, MRPS30, TUBB4B, JUP, TUBA1C,
TWNK, PHB1, IGF2BP1, H1-3, TFB1M, VDAC1, YBX3, MRPL58, ENO1, ABCB7, PRSS1, SLC25A6, SRSF5, PTCD1, HNRNPF, S100A8, POLRMT, ECH1, SEC16A, H2AC6, MRPS6, YME1L1, RPL18A, RBFA, RPLP2,
ATP5F1B, SUGP2, AGK, PPP2CB, SNRPA, SNRPD2, TUFM, SNRNP70, MRPS16, GAPDH, MCU, HLCS, SRSF6, XPOT, EEF1B2, DHX9, CCT2, RPL24, RPL21, IFIT1, SPTBN1, MRRF, CLTC, RPL18, RBM25,
RPS24, FAU, PSD4, HNRNPDL, MRPS31, H2BC18, POTEF, GLDC, DSP, BAG2, FLNC, ACTG2, NOA1, NDUFV1, UQCRC2, PRPF8, H2AC13, TUBA1B, KRT5, H1-10, MRPS7, MRPL32, SKA2, NDUFA9, PPP4C,
HDHD5, AFG3L2, IFIT2, MRPS2, SRP9, RPL22, KRT14, MRPL44, HSP90AA1, JUN, SFXN1, RPL23, TUBA1A, TEFM, MRPS28, RPS16, PIK3R1, ALDH18A1, GRPEL1, DBT, UQCRC1, STAU1, RPS7, MRPS34, SERBP1,
OAT, H3-3A, RPL11, HSPA5, MRPS10, H2BC12L, CSE1L, SLC25A18, ETFA, ATP5F1A, KHDRBS1, H2BC26, IMMT, HNRNPAB, ACTA2, NSUN4, PCCA, ALDH1L2, RCN2, MTRES1, TIMM21, H2AC4, ILF3, RPS13, HCFC2,
TOE1, HNRNPD, LONP1, RPL28, ISCA1, RPL23A, MOV10, DDX3X, WNK1, KRT16, PPIA, KRT2, SET, DNAJB5, HNRNPK, KRT85, RPL19, RPS9, RPL15, AKAP8L, H4C6, PPP2R1A, MLF2, HARS2, MRPS9,
KARS1, HSP90AB1, SF3B1, MTREX, HNRNPA0, UBC, PPP2R1B, MRPL13, NPM1, H1-4, EIF3B, PYCR2, NDUFA13, AP2M1, H2AC7, DAZAP1, INPPL1, CAPZA1, MRPL19, MRPL15, MRM1, GRB2, RPL30, POTEE, MRPL2,
DNAJA3, WNK3, PRORP, RPL36AL, ACTB, PUS1, SNRPB2, SNRPD3, ANXA2, RPL36, SKA3, ATP5PD, MRPL14, HSD17B10, ACACB, UBE2N, ACOT9, TRUB2, MRPL20, MRPL22, MRPL41, NIPSNAP2, MAGED1, SNRNP200, LDHB,
RPS11, DHX30, ILF2, RPL26, DNAJB1, RPL17, MRPS17, HNRNPCL1, HNRNPH1, RPS12, SUCLA2, EEF1A1P5, MRPL54, MRPL40, IGF2BP2, CDC42, IFIT1B, CHCHD1, TRIM28, ATAD3A, SHMT2, ERAL1, DAP3, NDUFS3, H2AC19,
RPL13A, EPS15, YARS2, MRPL9, RILPL1, RAN, SFPQ, H3C15, HNRNPA1, KRT6B, KRT32, CCT5, SLC25A1, SSBP1, RUVBL1, THNSL1, RBM7, MRPS25, RPL26L1, MRPS23, ZC3HAV1, SLC25A3, NDUFS1, CCT4, RPL31,
HNRNPA2B1, DNAJB6, RECQL4, RPS10, SF3B2, SGO2, MTPAP, DDX5, SLC25A11, ALB, H2BC5, RPL12, MCCC1, MRPL4, SIK2, UBR5, RPS18, MMUT, NIPSNAP1, RPL34, PGAM5, CPT2, YWHAE, XRCC5, GADD45GIP1,
ALDH1B1, FARS2, DDX17, SRSF1, RPS17, HCFC1, LSM12, RPL14, PUSL1, IRS4, VDAC3, DYNC2H1, PC, H2AC12, NGRN, SLIRP, RPL3, DCD, PRKN, MRPL43, DARS1, TCP1, RPS6, MYBBP1A, RPS5,
SDHA, RPL36A, H2AJ, COQ8A, CCT6A, RPL7, HSPA8, PHB2, MRPL55, ATP5MG, COBLL1, CALM1, MRPL46, ECI1, MRPS27, STOML2, PRPF40A, PRDX4, KRT9, RARS2, METTL17, ATXN2L, HSPD1, RPLP1, RPL27A,
NUCLEOLIN, RPSA, ATP5F1C, CKB, TFAM, CDK1, SPTBN2, TARS2, RPL35A, GLUD1, MRPS18A, MKI67, H2BC15, SLC25A10, KRT78, MRPS15, TOP1, MRPL18, CLPX, MRPS26, NDUFAF3, IARS1, PCMT1, VIM, RPL27,
RFC3, H2BC7, RPL13AP3, NUFIP2, H2BC21, R3HCC1, HADHA, EPRS1, CCT3, MRM3, ATP5PB, RUVBL2, H2BC12, PARS2, LRPPRC, TMLHE, RPUSD3, MRPL51, CCT7, MRPL16, TRMT10C, NONO, NUP93, GTPBP10, RCC1L,
MRPL24, RPUSD4, RPL6, GRSF1, MCAT, H2AC25, SKA1, QARS, UNG, RPL8, PTCD3, H2BC3, ACADVL, CCT8, RPS14, MTIF2, RPL7A, H2AC14, MRPL27, SPIRE1, SLC25A4, PCBP2, MRPS21, COX4I1, SARS2,
H2BC9, SRSF4, H2BC14, MALSU1, YBX1, PPP2R2B, IFIT3, MRPS11, KRT81, P4HA2, PSMD2, HNRNPH2, HAX1, HSPA9, KRT10, EEF1A1, RPL10, RPS3A, RPL13, PIK3R2, RPL37A, PMPCA, DDX6, RPL5, MRPL48,
RPS23, CDCA4, H3C2, RPS27L, SUPV3L1, MRPL11, TMPO, IQGAP1, SMC4, DDX28, ACACA, TUBB, PNPT1, H2BC11, SNRPE, PRDX5, MRPL21, MRPL47, MRPL39, RPS20, MRPL28, RPS15A, IQGAP2, RPLP0, CAD,
MRPL37, RPL35, SYNCRIP, PPP2CA, MRPL12, CAPZB, MRPL1, MRPS35, PRDX1, ZCCHC8, CBL, H2BC17, OGT, RPL10A, MYL6, PSMB6, UQCRFS1, SERTAD4, RPS19, MRPL50, SNRPA1, OXA1L, KRT1, ALDH2, MCM5,
GCN1, HNRNPC, S100A7, FLAD1, SLC25A13, UBASH3B, PDK3, C1QBP, PSMC2, SEC13, HNRNPR, WDR77, MRPS22, RSL1D1, MMAB, S100A9, PTBP1, NDUFS8, RPS3, CSNK2B, VARS2, MRPL49, DDX21, SLC25A5, KPNB1,
RPS4X, KRT31, MRPS24, HK1, RPS26, LETM1, H3-4, HSPA1B, MRPS14, MRPL10, ACAD9, MRPL3, AIFM1, RAD50, DLD, PRDX3, HSPB1, SLC25A12, WNK2, HNRNPL, RPL4, MTG1, LDHA, SHC1, RCN1,
H2AC20, SNRPF, FASTKD2, MCCC2, AARS2, PABPC4, MATR3, HNRNPM, POLDIP2, AASS, RPL32

Gene set: PCCB
propionyl CoA carboxylase, beta polypeptide. The protein encoded by this gene is a subunit of the propionyl-CoA carboxylase (PCC) enzyme, which is involved in the catabolism of propionyl-CoA. PCC is a mitochondrial enzyme that probably acts as a dodecamer of six alpha subunits and six beta subunits. This gene encodes the beta subunit of PCC. Defects in this gene are a cause of propionic acidemia type II (PA-2). Multiple transcript variants encoding different isoforms have been found for this gene.[provided by RefSeq, May 2010] (NCBI Entrez Gene Database, 5096)
Link: http://www.ncbi.nlm.nih.gov/gene/5096
